Gene list: lrp5
Organism: Homo sapiens
Source: Harmonizome dataset GeneRIF Biological Term Annotations
Set type: biological term
Association: gene-biological term associations from literature-supported statements describing functions of genes
Measurement: association by literature curation
low density lipoprotein receptor-related protein 5. This gene encodes a transmembrane low-density lipoprotein receptor that binds and internalizes ligands in the process of receptor-mediated endocytosis. This protein also acts as a co-receptor with Frizzled protein family members for transducing signals by Wnt proteins and was originally cloned on the basis of its association with type 1 diabetes mellitus in humans. This protein plays a key role in skeletal homeostasis and many bone density related diseases are caused by mutations in this gene. Mutations in this gene also cause familial exudative vitreoretinopathy. Alternative splicing results in multiple transcript variants. [provided by RefSeq, May 2014] (NCBI Entrez Gene Database, 4041)

Genes (31):
- ARMS2 (age-related maculopathy susceptibility 2)
- AXIN1 (axin 1)
- CFB (complement factor B)
- CFH (complement factor H)
- CTNNB1 (catenin beta 1)
- DKK1 (dickkopf Wnt signaling pathway inhibitor 1)
- DKK3 (dickkopf Wnt signaling pathway inhibitor 3)
- ESRRA (estrogen related receptor alpha)
- FDPS (farnesyl diphosphate synthase)
- FRZB (frizzled related protein)
- FZD4 (frizzled class receptor 4)
- HTRA1 (HtrA serine peptidase 1)
- KLF15 (KLF transcription factor 15)
- KREMEN1 (kringle containing transmembrane protein 1)
- LEPR (leptin receptor)
- LPA (lipoprotein(a))
- LRP5 (LDL receptor related protein 5)
- LRP6 (LDL receptor related protein 6)
- MC4R (melanocortin 4 receptor)
- MESD (mesoderm development LRP chaperone)
- MGLL (monoglyceride lipase)
- NDP (norrin cystine knot growth factor NDP)
- RUNX2 (RUNX family transcription factor 2)
- SH2B1 (SH2B adaptor protein 1)
- SOST (sclerostin)
- SP1 (Sp1 transcription factor)
- TNFRSF11B (TNF receptor superfamily member 11b)
- VEGFA (vascular endothelial growth factor A)
- WNT3 (Wnt family member 3)
- WNT3A (Wnt family member 3A)
- WNT5A (Wnt family member 5A)
